Organism: Homo sapiens
Source: miEAA, NPInter mature

microRNAs (43):
hsa-miR-103a-2-5p, hsa-miR-107, hsa-miR-1200, hsa-miR-1207-3p, hsa-miR-1224-3p, hsa-miR-1271-5p, hsa-miR-1294, hsa-miR-1324, hsa-miR-15b-5p, hsa-miR-185-3p, hsa-miR-1909-3p, hsa-miR-194-3p, hsa-miR-196a-3p, hsa-miR-218-1-3p, hsa-miR-2861, hsa-miR-296-3p, hsa-miR-30b-3p, hsa-miR-3126-3p, hsa-miR-3166, hsa-miR-378a-3p, hsa-miR-378b, hsa-miR-378c, hsa-miR-412-3p, hsa-miR-422a, hsa-miR-4265,
hsa-miR-4266, hsa-miR-4296, hsa-miR-4306, hsa-miR-4310, hsa-miR-4322, hsa-miR-4324, hsa-miR-4329, hsa-miR-516b-3p, hsa-miR-544a, hsa-miR-548a-3p, hsa-miR-548e-3p, hsa-miR-548f-3p, hsa-miR-561-3p, hsa-miR-636, hsa-miR-765, hsa-miR-940, hsa-miR-96-3p, hsa-miR-98-5p

microRNA set: TRAPPC1
